LOC440461
Homo sapiens, miEAA, NPInter mature

microRNAs (3):
- hsa-miR-5688
- hsa-miR-495-3p
- hsa-miR-494-3p
